Relations of Homo sapiens CYP2T1P in curated interaction databases, through Pathway Commons

CYP2T1P interacts with DDX39A (BioGRID) [PMID 32393512]; VIRMA (BioGRID) [PMID 29507755].